FOXO1 (forkhead box O1)
Homo sapiens, ChEA3 tissue library, endocrine glands

Content: genes co-expressed with the factor in samples of this tissue

Co-expressed genes (299):
EPM2AIP1, PTPRB, CAPN7, IQCF3, PRDM11, LRIG2, SYCP1, ZBTB16, AHCYL2, SNX13, SASH1, TRIM2, FZD4, BIRC6, ARID1B, IGF1R, KIAA0825, STARD13, SESN3, MTR, BICRAL, SHPRH, ARHGAP31, LCLAT1, N4BP2,
BCL2, CEP128, ZNF772, MED13L, GOLGB1, RUFY3, GPRASP3P1, NFIA, MARCKSL1P1, MAGI1, ADGRL2, HACD3, HIPK3, DICER1, RP11-749H20.3, PELI2, TMT1A, CRBN, NEBL, WWOX, SCARA5, PRMT3, RELCH, KLF13, GRIN2C,
ZBTB44, TMEM80, SETD5, SNED1, CHRNA2, RPS3P7, ZNF571, SNRPGP18, ANKAR, CCDC90B, GDPD4, SPTLC3, MTCYBP14, TMEM41B, AFF1, RALGAPA2, HERC2, TRDMT1, PHKB, PPP1R9A, SPATA6L, BPTF, BLTP1, PREX2, FER,
MAB21L2, RSPH6A, TTC3P1, RP11-124L9.2, NMNAT1P1, HERC1, SLC20A2, ISM1, SETX, SESN1, ZNF471, USP34, ZNF181, EXOC6, GLG1, CLN5, SARAF, N4BP2L2, ZNF680, LPGAT1, MPPED2, GALNT17, CPLANE1, MAPK9, TNRC6B,
PBX1, LRIG3, PRKX, FOCAD, RREB1, DIPK2B, FBXO21, PIEZO2, TBCK, USP17L9P, IRS1, AKAP13, PROX2, VWF, TFCP2L1, BAZ2B, GIMAP6, LIFR, B3GALT2, CDON, MAPK8, NFIB, TMEM50B, GLUL, RBM47,
ATP9B, AP002962.1, PROX1, FARP1, MAGI3, RP11-667F9.1, ADD3, B4GALNT2, WWC3, HLA-DPB2, WBP1L, CHD6, ZNF559, EPHA3, TRMT9B, AR, EBF2, WDR7, RAB39B, MAP2K5, CTD-3236F5.1, RAPH1, TSPYL5, GTF2IRD2B, VPS13C,
CHMP1B2P, BMPR1A, AKR1B15, KAT6B, MDM4, ZFP62, ZNF106, FAT4, PTPN4, CACNA2D1, FBXO15, TTC3, USP33, NOPCHAP1, SORT1, IVD, CFLAR, ZNF606, ST6GALNAC3, KMT2C, XYLT1, PCM1, LRIG1, DOCK5, MCFD2,
HECTD4, TSHR, IGSF9B, TAS2R64P, ST3GAL1, RP5-875O13.6, GIMAP8, KCNAB1, DNM1P47, KLF9, CSRNP3, RP11-709A23.2, AAK1, ZFAND6, ZBTB20, FLT4, ADGRA3, FZD5, ZNF91, ITPR1, SETBP1, MAOA, KDM4C, ZNF518B, LAMA2,
ELMO1, SYNE2, RAB11FIP1P1, RP11-262H14.5, THADA, DPP8, TRIL, CP, WDR72, USP54, ADGRD1, BMP2KL, TSHZ1, RPS17P13, ZNF148, MMRN2, PNRC1, VPS13D, POLI, MAP3K2, CDK13, VNN3P, FEM1B, USP17L22, FAM120B,
MYO9A, NCOR1, UBR3, FBXO38, CBR4, NSD1, CENPC, TNS1, PIAS1, LIPG, TMCC1, TCF4, TMEM204, MYCBP2, UBE3A, ZNF704, ACE2, SMAD9, CDH5, PPP1R16B, GPRASP1, SH3D19, RFX3, SVEP1, IRS4,
LCOR, DMXL1, DCHS1, PLXNA2, ZSCAN30, SNTB2, RABGAP1L, RYR2, DCDC2B, TIGD1, APOL4, FCRL5, PDE4D, PRDX3P4, KPNA5, EFCAB6, DNAH7, TMEM245, GPER1, ARHGAP6, ZDHHC21, RSBN1L, RP11-114N19.5, RLIMP1, NTRK2,
ACSS1, NKTR, CCDC85A, RP4-593M8.1, PARM1, ACACB, DEFB108B, PRELID3BP10, NR3C2, ZNF736, CCSER1, RPL17P3, GAS1, SPATA31G1, ABLIM1, CLDN5, ALMS1, DZIP3, HOMER1, UTRN, PEF1, PRKCQ, SMAD6, ZNF652
